GO term: U6 2'-O-snRNA methylation
Species: Danio rerio
Database: Gene Ontology annotations
Description: The posttranscriptional addition a methyl group to the 2'-oxygen atom of a nucleotide residue in an U6 snRNA molecule.
Identifier: GO:1990438
Parent terms: is a snRNA 2'-O-methylation
Aspect: biological process
Evidence codes: ISS sequence or structural similarity

Genes annotated directly (1):
- larp7 (La ribonucleoprotein 7, transcriptional regulator): involved in, ISS
